# SOX1 (SRY-box transcription factor 1)

Organism: Homo sapiens
Source: ChEA3 tissue library, lung
Content: genes co-expressed with the factor in samples of this tissue

Co-expressed genes (300):
NEUROG3, SPHKAP, KRTAP5-3, ISL1, NKX2-2, UBTFL3, GRP, TCEAL2, GPR6, GSTM3P1, NOL4, TCEAL5, STMN1, ELAVL4, PRDM12, HMGN2, CBLN1, ASCL1, ASXL3, TAGLN3, HES6, MBNL3, LINC03052, TMEM151B, FABP7,
ENO2, SLIT1, AC079395.1, PPFIA4, PSIP1, PROX1, ST18, KCNH8, SLC36A4, LRFN5, BTBD17, TMEM179, RASSF6, TUBA1A, MEST, DCX, RIMS3, RIMBP2, PLEKHG4B, SEC11C, CCDC177, SH3GL2, RP11-440D17.2, SEPTIN3, AMPH,
KIF5A, RGS8, DNAJC6, CBFA2T2, PRR36, INSM1, ACTL6B, BEX1, FAM163B, TTBK1, GRIP1, ELAVL3, BARX1, UNC79, HOXD10, PDX1, AC016717.1, MAGEL2, KCNC1, ILDR2, DPYSL5, STXBP5L, GRIK3, BRSK2, CLVS2,
GAL3ST3, ST8SIA3, CDK5R1, BEND5, CELSR3, CHD5, KANK4, CCDC92B, DLL1, ZMYM2, CDKN2C, KLHL14, MAPT, CTNNA2, CDH22, CRMP1, RIT2, LONRF2, KIF19, FAM131B, DLL3, GSE1, RTL5, ADAM22, BRSK1,
MARCKSL1, SYT1, CKAP2, NEXMIF, RP11-404J24.1, HMGB2, KCNH3, TP73, SRSF10, PDZD4, SNAP91, DUSP26, CDK5R2, UBE2QL1, PPM1E, FOXG1, RBBP4, NASP, PSD, NLGN4X, TMEM121B, RAD21, AC009336.19, SULT4A1, CHRM4,
SLC8A2, ATP2B3, SMAD9, GDAP1L1, DLGAP3, GDAP1, KCNMB2, BSN, STMN3, TUBA1B, ILF3, INA, USP1, ADD2, UNC5A, FNDC5, SYP, RHBDL3, SCG3, MYT1, GNB1, MTCL3, RIMS4, ZMAT4, NCAM1,
ARHGEF7, PHF10, ZNF711, HP1BP3, RAB39A, ATCAY, MARK1, MARCHF6, CELF3, HDAC2, COL22A1, ADCY1, SNCAIP, CCNE2, TMEM74, TMSB15A, HCN3, TRIM9, NRN1, MEX3A, KSR2, NONO, RCOR2, KCNB2, ASPDH,
ADGRL1, RUMY2, PCP4, HGFAC, SCAMP5, TOX3, C2CD4C, MAST1, AVPR1B, FGF17, NXPE2, SNAP25, B4GALNT4, KCNH2, DEK, CBX2, CPLX1, PIANP, SHD, MTMR7, PIMREG, CA8, MT3, MAPK8IP1, PAX9,
UNC13A, KCNH5, RP11-440D17.1, NKAIN1, PARP1, GPRIN1, TXNDC16, RBFOX1, RP11-67H24.1, SOWAHA, GDI1, RP3-403A15.5, KIF1A, SRRM3, OGDHL, NYAP1, SEMA6C, TFDP1, HOOK1, GTF2IP4, PNMA2, GLCCI1, ARHGAP33, ADAMTSL1, HOXD9,
MAPK8IP2, SYT10, NKAIN2, KRTAP5-8, KDM1A, NRXN2, RUNDC3A, EFNB3, RAB9B, LIN7A, UBTFL5, RTN3, VWA5B2, MAP6, PTMS, SPMAP2, SYN1, CKAP5, ST8SIA2, TOPBP1, SOX11, LSM14B, HOXA9, HRH3, POU4F1,
IGSF21, ABLIM2, C2CD5, PGAP1, CNTNAP5, RNF183, TMEM178B, MADD, ATXN7L3B, WNK2, TRIM44, RP11-382B18.6, MYEF2, CCNA1, RP11-540B6.3, TPD52, DDC, DISP3, PCDH8, TMEM198, WSCD1, PGBD5, BEST3, PCDHA2, CADM1,
EMX1, NSD3, IPO9, RRM1, SBK1, MAGED4B, GRM2, TLX1, PNMA8A, AC240274.1, TCP11X2, DIRAS1, KRTAP5-1, SUGP2, BCOR, IGSF9, STXBP1, SCRT1, CHD7, IRX1, FOXN4, EML5, HPCA, FBXO41, HMGN1
